# hsa-miR-570

Organism: Homo sapiens
Source: Harmonizome dataset TargetScan Predicted Conserved microRNA Targets
Set type: microRNA
Association: target gene-microRNA associations predicted using conserved miRNA seed sequences
Measurement: association by computational motif search

microRNA 570. microRNAs (miRNAs) are short (20-24 nt) non-coding RNAs that are involved in post-transcriptional regulation of gene expression in multicellular organisms by affecting both the stability and translation of mRNAs. miRNAs are transcribed by RNA polymerase II as part of capped and polyadenylated primary transcripts (pri-miRNAs) that can be either protein-coding or non-coding. The primary transcript is cleaved by the Drosha ribonuclease III enzyme to produce an approximately 70-nt stem-loop precursor miRNA (pre-miRNA), which is further cleaved by the cytoplasmic Dicer ribonuclease to generate the mature miRNA and antisense miRNA star (miRNA*) products. The mature miRNA is incorporated into a RNA-induced silencing complex (RISC), which recognizes target mRNAs through imperfect base pairing with the miRNA and most commonly results in translational inhibition or destabilization of the target mRNA. The RefSeq represents the predicted microRNA stem-loop. [provided by RefSeq, Sep 2009] (NCBI Entrez Gene Database, 693155)

Genes (1062):
BCLAF1, SLC35F1, AGPS, DLX2, TSPYL4, NRP1, ST6GAL2, TMEFF1, RFX7, APOF, SLC8A1, LARP1B, NFXL1, TGIF2-RAB5IF, SLC38A11, EYA4, CORO2B, RAPH1, MSANTD3-TMEFF1, EIF1, SFMBT2, FBXO6, SNX3, ELMO2, RAB5IF,
DNAJC5, IFT20, LYSMD2, EID2, HNRNPLL, DPY19L1, METAP1, UBXN2B, YPEL2, ABAT, PAQR9, PSMD12, RBM26, CAMTA1, ACVR1, HOOK3, ADNP2, BRD3, CD36, SP4, RNF139, U2SURP, LARP4, AFAP1, IQCJ,
ROBO1, ARK2N, TRPS1, ELF1, DNAJC8, ARF1, CHMP5, GCNT2, PAXIP1, ATP7A, OPTN, MTM1, RBFOX1, NHS, BPIFC, MYOZ2, TAF5L, FBXL4, BIVM, FAXC, LGI2, EIF4G2, DDO, LSM7, CPNE3,
DIXDC1, TERF2IP, FHIP2A, TENT2, VIT, SUMO1, CNOT7, CCDC126, MRPL30, PPM1A, TPP2, SMIM14, CPA6, GOLPH3L, TFAP2B, NAP1L4, PSORS1C2, SLITRK4, PIN4, GRSF1, GCN1, RIOK1, HNRNPH3, KAT2B, RBM38,
FTSJ1, MED14, MEF2D, KTN1, MARCHF5, CCL4, UBP1, MCM4, FDX1, GFRA1, MAP1LC3B, NPNT, CAPRIN1, YTHDF3, CEP135, DLEU7, NTS, SMU1, FXR1, NEDD1, ABL2, HDAC2, PPEF2, MGAT2, GPRASP2,
RPP30, CCDC68, CASP7, IPO11, PKNOX1, ARL5B, CLDN8, SERBP1, CYYR1, PPP2CA, FRMD4A, ARMCX5-GPRASP2, CXCL10, CALM2, MAP10, CHCHD6, B4GALNT4, ATRX, ENTPD4, DCLK1, NOX3, MSL2, FBXO30, CDC42SE2, DMRTC1,
R3HDM1, RBM33, ENTREP2, H2BC21, KHDRBS2, TIPIN, RAB26, CEP19, SNX6, DMRTC1B, MCM6, NUP50, GCLM, ZZEF1, PPM1E, HSDL2, PAN3, TMTC2, KIAA1217, RAB5C, SHISA9, CBX6, TMED7, TMEM62, WDR48,
ANKRD6, IGFBP5, BAG4, TBCC, FAM110B, DDX21, UBE2V2, LINC02860, LMO4, ATG14, NETO1, FLT3, PLPP4, TANC2, ING1, CCNT2, RBM47, PBRM1, ZMYM6, SPTAN1, CALM3, PTPN12, KIAA0753, XYLT1, NTNG1,
ANGPTL1, SLC35E1, RPRD2, MCPH1, WNK1, MCCC2, SIX4, HNF4G, DDX46, TBC1D9, CNIH1, PPAT, C3orf70, UBR5, FAM114A1, RBM8A, NMU, C1D, ZSCAN23, TRA2B, CABS1, RNF13, LRP1B, LRRC8C, MORF4L1,
NCAPD2, SLC71A1, OTUD3, ADGRA2, DMD, GNA13, MCF2, ZNF385B, GCM1, STAG2, HMGA2, ARID5B, KLLN, TERF2, LRRC10B, FBXO3, EIF5B, CCDC91, TMEM117, POU2F1, TMOD3, CCDC170, LRRC19, MFSD11, HSPA13,
AP1S3, PAFAH1B1, SNX10, BMP7, BMP2, TPST1, SOX13, JUND, PI15, NUAK2, ELAVL2, THUMPD1, SUB1, LCTL, ITPR2, DDX17, THBS3, TTR, EIF4B, SEZ6L, CAMK2A, ZNRF2, C18orf63, EIF4E3, PTBP2,
RANBP17, FAM169A, TPX2, HENMT1, RALGAPA2, PPARGC1B, MN1, LURAP1L, RALGPS1, SLC9A6, AMOT, CHRNA1, SH3GLB1, ZNF148, TMEM201, DLG3, DAZAP2, PPP6R3, GIT2, CORO7, SPEN, CRK, SIRT1, BORCS7, RGS7BP,
PTEN, RBMS3, DUSP8, PLEKHA2, ABCE1, TNKS2, OAZ2, FOXO1, ALOX5AP, TUBD1, STOML3, SPAG9, RASSF8, PLP1, CCT8, CALN1, NYAP2, HRH4, PLPPR4, L3MBTL4, CFAP97, ATRN, UBTF, NBN, HNRNPC,
GPR12, PAG1, ANKRD13C, TWF1, ZNF217, MAP3K21, HOXB9, TMEM167B, SLC10A7, DPYSL3, CDK14, PMF1, BRINP2, SRP14, MAP7D3, PTPRT, ZYX, GPX5, MRTFB, PPP3CB, FAT3, AFF2, SNRNP48, KCNH8, NEDD4L,
XPO6, RASSF3, ZNF451, YWHAZ, PPP1R9A, SKIDA1, ST13, BTBD8, ZNF521, CPEB1, B3GAT1, DAG1, MARK3, AUTS2, INSC, ZFYVE16, IFNA8, PTPRF, ARID4B, CHST1, CLMN, FOXF2, PHF6, BECN1, KPNA1,
ARHGEF2, MYRIP, STRN, FGF7, SNRNP27, RFK, SMC2, SERAC1, ASB8, ADAM12, FMR1, IST1, GRK2, GNB4, GRM1, NRXN1, DDX23, IRS2, ARSJ, MPPE1, GDNF, RRAGB, CUL3, CYB5B, SEPTIN11,
TAF10, PCDH19, ME2, LRATD2, ABHD5, FAM120C, DDX5, KCNH7, CD109, TPH2, TCFL5, CSNK1E, MTA2, C9orf152, DCUN1D5, NSMAF, ARHGEF7, ZCCHC8, NLN, POR, ELFN2, TEAD1, KRAS, AP3M1, ANKLE2,
INSR, PRXL2A, SAR1B, ARHGEF25, TSHZ1, COL15A1, NIP7, ZIC3, RGMB, BAGE4, BAGE5, BAGE2, BAGE3, ZFHX3, JARID2, ENOX2, CCDC50, PTBP3, C22orf23, SPIN1, GALNT1, CLASP2, OLFML2A, MYO1B, PARP16,
SENP1, OGN, CYLD, PPP1R10, LEPR, RBM12, BIK, PRRG1, MGLL, FOXK1, PCMTD2, ZFP91, KLF8, MCTP2, PDE5A, KANSL1, TLX1, TCF7L2, ATP6V1B2, ZSWIM3, DPP10, TIFA, IGF1R, SYT11, NKAIN1,
PCDHAC2, PCDHAC1, PCDHA10, PCDHA11, PCDHA12, PCDHA13, HNRNPU, LHFPL5, AK1, FAM53B, FGF13, NSFL1C, IQCB1, MKX, KSR2, CD164, PCDHA2, PCDHA3, PCDHA1, PCDHA6, PCDHA7, PCDHA4, PCDHA5, PCDHA8, PCDHA9,
MYT1, SPATA13, SYPL2, ARIH2, MIPOL1, DNAJB1, TMEM215, TMED10, RAB2A, PRTG, FAM131B, HMGXB4, SLC25A12, MRFAP1, EXPH5, ERCC6L2, KDM4B, SYNGAP1, GIPC2, NFIX, CDC42EP3, PAM, SPTY2D1, KIAA1549, PMEPA1,
UGGT1, RBPMS2, CPLX1, CWC15, SELENOI, FAM107B, PHACTR2, BRIP1, SHANK2, ARB2A, RAPGEF5, ISL1, AGGF1, PPP1R12A, IKZF3, THSD4, RMI1, PRKAA1, CDKN2D, GAN, SH2B3, ESRP2, FOXK2, CEP85L, LNPK,
SKA2, ZNF654, FUT8, EYA2, ATP1B1, ELF5, ELAVL1, CCDC120, UNC119, TSTD3P, SPRYD7, ANTXR2, TTC14, TRAPPC13, TMPO, ARL6IP5, XPR1, GRIP1, EMCN, FGD5, GSPT2, ZSWIM6, GPM6A, TSTD2, KCNQ4,
MEIS2, SRCIN1, SFRP2, RFX1, TIMP4, FOXO3, CALD1, XPO1, TP53INP1, ETV6, CPSF2, CRIM1, RCOR1, GAS7, MTMR7, PPM1B, TMEM135, AUP1, DNA2, LHFPL3, FBXO34, NFAT5, CSMD2, JADE2, CCDC178,
STIM2, FAM168B, BMP3, CHD9, SEPTIN6, ZNF282, SIX1, TXLNA, NEXMIF, STK25, PAPOLA, FKBP6, KCTD12, SYAP1, TMEM139, PSMD1, TIMP3, GK, DCP1A, ATP5MG, RAI14, SPRY2, CXADR, HNRNPF, CDON,
CACNG3, INSIG1, STAM2, RBM17, NIPBL, MKRN3, MFHAS1, KPNA3, PAPPA, RBBP4, INO80D, TIPE3, COG5, CCN1, VAT1L, BTBD7, BEAN1, HNRNPUL2, TRAF3, AKAP13, ENY2, GPATCH8, ZNF609, CLIC5, CUX1,
FAM199X, VXN, N4BP1, GPC6, DCAF5, TMEM154, CDIN1, GATAD2B, SPON1, PSMF1, THAP11, SRSF6, AAK1, TRIM67, INO80C, CLSTN3, SEMA4C, JPT1, NLGN4Y, HTR2C, ATP6V1C2, TCF12, PRDM12, WASF2, QKI,
SIM2, KCNA1, UPF1, NAP1L5, TSEN34, VOPP1, TMEM106B, EIF4H, IGSF3, FIBIN, BAG1, PRDM16, PEX19, SMARCAD1, KIAA0232, ANKIB1, ADGRB3, SORL1, OR51E2, HIP1, ZNF532, LRIG1, GABPA, DLD, TOX,
SPRY1, MAN1C1, ANKFY1, PRP4K, RHOQ, LRRC8A, TBL1XR1, EOGT, SPCS2, SLC29A2, SMAD2, YAF2, PKNOX2, LIPA, SAMD4A, DYNLT5, SREK1, ESRRG, KDM3B, ZBTB11, ADRB3, LRP6, BCOR, STK32C, MAFK,
RET, ADAMTS5, AJAP1, AP4E1, SUMF2, CYRIA, ADH5, NOVA1, GLIS3, SLC30A7, KLF12, TCF20, BMS1, MIDEAS, ATXN7L3, DDX3X, ALX4, NLGN4X, AP5B1, TNF, ANKRD12, MID2, LCORL, THRAP3, PCLO,
ACSL1, PARVA, PTCH1, KPNA4, MCMBP, RASL10B, HRH3, BCLAF3, FUT9, CFAP263, BHLHE40, EPC2, ZFY, IFNAR1, SMAP1, ZBTB18, PABPC5, PDSS2, UBE2B, TLK1, VTA1, LCE1E, FRMD6, ANO6, MGAT4A,
PRRC1, ALKBH1, PDGFRA, CGGBP1, ZFX, PATJ, PJA2, NCOR1, RAP1GDS1, THUMPD3, MGA, SPRED1, VTI1A, IL20RB, RABIF, HOMEZ, PLEKHM1, MEF2A, KMT2D, GDF11, CDC50A, HSP90AA1, DCX, NFATC1, MED1,
DTNA, SAMD12, PDHA1, CTBP2, NMT1, ETS2, PCGF5, CHL1, OCLN, SINHCAF, CA13, SLC16A12, PROSER1, FAM117B, ISLR2, PARM1, MEF2C, SPRY3, LMX1B, PDE7A, PRDM4, CMTM4, CENPL, PLEKHA8, CDH2,
TEC, NEK9, PDIK1L, LPIN2, SHANK3, APBB2, PPP1R12B, TPM3, TUB, RIMBP2, TMEM183A, PPM1D, ENAH, CFL2, MEX3A, ARID4A, C19orf47, PDE4D, SLC31A1, GID4, TPD52, LRRC8B, PPM1H, SLITRK1, ZNF697,
ZNRF1, CCNJ, FZD4, OPHN1, SSH2, ATG12, KCMF1, TCEANC2, SORCS1, RIMS4, ACOX1, TENT4B, SLC32A1, RXRA, ZFAND5, SHB, BACH2, SRSF2, GNAI3, CHIC1, ACADSB, ZNF704, SMAD5, PURB, KIF1B,
TLK2, SOX9, PLCXD3, TRIM66, RIC3, GPR173, VAMP4, NAA50, CACUL1, PERP, GSE1, HNRNPA2B1, CREBBP, BCL11B, SPART, EPOP, NLGN2, NADK2, APPL1, XIAP, LPGAT1, LMLN, SNTB2, NUAK1, SLC1A2,
ZCCHC24, SLC23A2, TRAK2, CELF1, TAOK1, EPM2AIP1, CTDSPL2, IKZF2, ARHGEF12, CREBL2, COL19A1, BBX, IMPG2, PLD1, HIPK2, AQP4, FNIP1, PSEN1, LHX6, DUSP19, CYB561, ATXN7L3B, ST8SIA4, ERLIN1, HTT,
ZNF507, HLF, HAPLN1, NUCKS1, BLOC1S6, AEBP2, TM9SF3, EXOC5, FAM110C, PSD3, USP46, SLC25A30, UBE2R2, TMCC2, CLCC1, PLAGL2, CCNG2, RNF24, SUDS3, WDFY1, ZNF264, PLAG1, SIK2, RAPGEF6, EPG5,
GPAM, VPS36, SLC2A13, CACNA1C, SLC12A6, PRR3, SCN4B, SYNPO, ZBTB33, SEPSECS, RC3H1, EEF2K, PHLDB2, FOXP2, NUFIP2, EIF4EBP2, EDEM1, FGD4, RERE, FBXO28, VGLL3, IL21R, ZDHHC15, ANKRD50, MDM4,
SPNS2, RBBP5, SELENON, PGR, RASSF5, L2HGDH, TLCD4, TSPYL1, LIN7C, LRATD1, ABHD2, GSK3B, DGKB, THAP2, CPEB3, CPLX2, THRB, KCNN3, TFCP2L1, OSGIN2, SLC22A15, DLGAP2, EPHA7, MTPN, UCHL5,
PCGF3, SLC46A1, SYNPO2, IGF1, TCF4, LARP1, ELK4, SEMA6A, RLIM, BEND4, RAD18, MYO5A, PPP1R3D, LPP, C1orf21, REPS2, FURIN, LEPROT, FRS2, GABRG1, PGM2L1, LARP4B, IRS1, DACH1, VMA21,
PAK2, CNOT6, UNC80, LSAMP, CBX5, SMAD4, RPS6KA2, PAX5, SAP30L, NACC2, CCND2, PDK3, UBE2J1, ROBO2, VDR, SBNO1, TAB3, WBP1L, EEIG2, SCN9A, RND2, TNRC6B, CPEB2, HIF3A, CPM,
RORA, PAQR5, DYRK2, CILK1, PLXNA2, NUDCD3, USP13, VEZF1, PRICKLE2, MBNL3, SMARCA5, PAPOLG

Link: http://www.targetscan.org/cgi-bin/targetscan/vert_70/targetscan.cgi?mirg=hsa-miR-570
